Organism: Danio rerio
Source: FishEnrichr library GO Biological Process 2018
Set type: genes annotated to a Gene Ontology biological process

Genes (9):
- cdc123 (cell division cycle 123 homolog (S. cerevisiae))
- cyfip1 (cytoplasmic FMR1 interacting protein 1)
- cyfip2 (cytoplasmic FMR1 interacting protein 2)
- eif3ha (eukaryotic translation initiation factor 3, subunit H, a)
- eif4e1b (eukaryotic translation initiation factor 4E family member 1B)
- eif4ea (eukaryotic translation initiation factor 4ea)
- piwil1 (piwi-like RNA-mediated gene silencing 1)
- pum3 (pumilio RNA-binding family member 3)
- rpl10 (ribosomal protein L10)

Gene set: regulation of cellular amide metabolic process (GO:0034248)
